Organism: Saccharomyces cerevisiae S288C
Source: Saccharomyces Genome Database phenotype annotations

Genes whose perturbation gives this phenotype (4):
- FMP45 (Fmp45p): null, classical genetics, sphingolipid composition of the plasma membrane is altered PMID:11784867
- SCS7 (fatty acid alpha-hydroxylase): null, classical genetics, accumulates an altered set of sphingolipid species PMID:9559540
- SUR7 (Sur7p): null, classical genetics, sphingolipid composition of the plasma membrane is altered PMID:11784867
- YNL194C (uncharacterized protein): null, classical genetics, sphingolipid composition of the plasma membrane is altered PMID:11784867

Phenotype: chemical compound accumulation: abnormal (sphingolipid)
Parent terms: is a chemical compound accumulation: abnormal
